H3K27ac_CD8 Naive Primary Cells (part 1 of 2)
Homo sapiens, Harmonizome dataset Roadmap Epigenomics Histone Modification Site Profiles

Set type: histone modification site profile
Association: gene-histone modification site profile associations by modification of histone near gene in cell or tissue
Measurement: histone DNA-binding by ChIP-seq

Genes (4264):
AACS AAGAB AARS2 AARSD1 AASDHPPT AASS AATF ABAT ABCA11P ABCA5 ABCB10 ABCB7 ABCB8 ABCC5 ABCD1 ABCD2 ABCD3 ABCD4 ABHD1 ABHD11 ABHD12 ABHD18 ABHD5 ABHD6 ABI2
ABL1 ABLIM2 ABRAXAS1 ABTB1 ACAA1 ACACA ACAD11 ACAD9 ACADM ACADS ACADVL ACAP2 ACAP3 ACAT1 ACAT2 ACBD3 ACBD5 ACCS ACER2 ACER3 ACOT7 ACOX3 ACP1 ACP2 ACSF2
ACSL1 ACSM3 ACTG1 ACTR10 ACTR2 ACTR3C ACTR5 ACVR1C ACVR2B ACY1 ACY3 ACYP1 ACYP2 ADAM15 ADAM17 ADAM22 ADAM8 ADAMTS10 ADAR ADAT2 ADAT3 ADCK1 ADCK2 ADCK5 ADGRF3
ADI1 ADIPOR2 ADISSP ADK ADNP ADNP2 ADO ADRM1 ADSL AEBP2 AFF4 AFG2B AFG3L1P AFG3L2 AFTPH AGBL5 AGFG2 AGGF1 AGK AGO3 AGTPBP1 AHCTF1 AHI1 AHI1-DT AHR
AIDA AIFM1 AIFM2 AIG1 AIM2 AIMP1 AIMP2 AIRIM AK7 AK8 AKAP10 AKAP9 AKR1A1 AKR1B1 AKR7A2 ALDH18A1 ALDH1B1 ALDH3A2 ALDH4A1 ALDH6A1 ALG1 ALG10 ALG10B ALG11 ALG12
ALG14 ALG3 ALG6 ALG8 ALKBH4 ALKBH6 ALKBH7 ALKBH8 ALMS1 ALOX15P1 AMACR AMDHD1 ANAPC1 ANAPC13 ANAPC15 ANAPC16 ANAPC2 ANAPC7 ANGEL1 ANKEF1 ANKFY1 ANKHD1 ANKHD1-EIF4EBP3 ANKLE2 ANKMY2
ANKRD13C ANKRD13C-DT ANKRD17 ANKRD31 ANKRD36 ANKRD36B ANKRD37 ANKRD39 ANKRD40 ANKRD49 ANKS1A ANKS3 ANKS6 ANO10 ANO6 ANTKMT ANXA4 ANXA7 AOPEP AP1AR AP1B1 AP1G1 AP1S2 AP2A1 AP3D1
AP3M1 AP4E1 AP4S1 AP5Z1 APBA3 APBB3 APEX2 APIP APLP2 APMAP APOBEC3C APOBEC3F APOL1 APOO APOOL APPBP2 APPL1 AQP11 AQR ARAF ARAP1 ARB2A ARF4 ARFGAP2 ARG2
ARHGAP1 ARHGAP10 ARHGAP11A ARHGAP12 ARHGAP15 ARHGAP19 ARHGAP19-SLIT1 ARHGAP21 ARHGAP26 ARHGAP31 ARHGAP4 ARHGAP5 ARHGAP5-AS1 ARID4A ARID5B ARIH1 ARIH2 ARIH2OS ARK2N ARL1 ARL10 ARL15 ARL16 ARL2 ARL2-SNX15
ARL2BP ARL3 ARL4A ARL4D ARL5B ARL6IP1 ARL8B ARMC10 ARMC3 ARMC5 ARMC7 ARMC8 ARMC9 ARMH3 ARPC4 ARPC4-TTLL3 ARRDC1 ARRDC1-AS1 ARRDC2 ARRDC4 ARSA ARSK ASAH1 ASAH2B ASCC2
ASCC3 ASL ASMTL ASNS ASPHD2 ASPSCR1 ASTE1 ASXL2 ATAD1 ATAD3A ATAD3B ATAD5 ATE1 ATF1 ATG101 ATG13 ATG16L1 ATG16L2 ATG3 ATG4A ATIC ATOX1 ATP10D ATP11A ATP5F1A
ATP5F1E ATP5MC1 ATP5MC2 ATP5ME ATP5MJ ATP5MK ATP5PD ATP5PF ATP5PO ATP6AP1 ATP6AP2 ATP6V0A1 ATP6V0B ATP6V1C1 ATP6V1F ATP6V1H ATP8B2 ATPAF2 ATRN ATRX ATXN1 ATXN10 ATXN1L ATXN7L2 ATXN7L3
AUNIP AURKAIP1 AVEN AVPI1 AXIN2 AZIN1 B4GALT5 B9D1 B9D2 BABAM1 BAD BBLN BBOF1 BBS1 BBS12 BBS2 BBS4 BBS5 BBS9 BCAP31 BCAS3 BCAT2 BCDIN3D BCKDHA BCKDHB
BCKDK BCL2L11 BCS1L BDH2 BDP1 BECN1 BEX2 BEX4 BICD1 BICDL1 BIN3 BLM BLMH BLOC1S1 BLOC1S1-RDH5 BLOC1S2 BLOC1S6 BLTP3A BLTP3B BLVRA BLVRB BMP2K BMPR1A BMPR2 BMS1
BMS1P4 BNIP1 BNIP2 BNIP3L BOD1L1 BOLA1 BOP1 BORCS7 BORCS7-ASMT BORCS8 BORCS8-MEF2B BPGM BPNT1 BRAP BRCA1 BRCA2 BRCC3 BRD3OS BRF1 BRF2 BRIP1 BRIX1 BRME1 BRMS1L BROX
BRPF1 BRPF3 BRWD3 BSCL2 BSDC1 BTAF1 BTBD10 BTBD6 BTBD9 BUB1 BUD13 BUD23 BYSL BZW2 C10orf88 C11orf21 C11orf65 C12orf43 C15orf61 C15orf62 C16orf95 C17orf75 C18orf32 C18orf54 C19orf25
C19orf44 C19orf47 C19orf48P C1D C1GALT1C1 C1orf122 C1orf162 C1orf216 C1orf220 C1orf52 C22orf23 C22orf39 C2orf15 C2orf42 C2orf69 C2orf76 C3AR1 C4BPB C4orf46 C5orf15 C5orf34 C5orf63 C6orf120 C7orf57 C8orf33
C9orf163 C9orf43 C9orf72 CA5B CAAP1 CABIN1 CABLES2 CACFD1 CACTIN CACUL1 CALCOCO1 CALCRL CALR3 CALY CAMK1D CAMKK1 CAMLG CAMSAP1 CAND1 CANX CAPN1 CAPN10 CAPN15 CAPN5 CAPZA2
CARF CARM1 CARMIL2 CASC2 CASP3 CASTOR1 CASTOR3P CAT CATSPERG CBFA2T2 CBFB CBL CBR4 CBX6 CBX8 CBY1 CC2D1A CCAR1 CCAR2 CCDC117 CCDC122 CCDC124 CCDC126 CCDC13 CCDC134
CCDC137 CCDC138 CCDC141 CCDC144BP CCDC146 CCDC148 CCDC152 CCDC159 CCDC163 CCDC18 CCDC180 CCDC184 CCDC25 CCDC28B CCDC32 CCDC34 CCDC38 CCDC39 CCDC40 CCDC47 CCDC57 CCDC61 CCDC7 CCDC83 CCDC9
CCDC92 CCNB1IP1 CCNB2 CCNI2 CCNK CCNL1 CCNQ CCNT2 CCNYL1 CCSAP CCT6A CCT6A2P CCZ1 CD200R1 CD2AP CD320 CD69 CD72 CD74 CD79B CD82 CD83 CD99L2 CD99P1 CDADC1
CDAN1 CDC23 CDC26 CDC37L1 CDC40 CDC50B CDCA7L CDIN1 CDIP1 CDK10 CDK11A CDK11B CDK16 CDK19 CDK20 CDK5RAP2 CDK7 CDK8 CDKL2 CDKL5 CDKN3 CDNF CDPF1 CDS1 CEACAM1
CEBPG CEMP1 CENPA CENPB CENPBD1P CENPC CENPE CENPF CENPH CENPL CENPO CENPS CENPS-CORT CENPU CENPV CENPW CEP104 CEP112 CEP120 CEP126 CEP135 CEP152 CEP170 CEP19 CEP20
CEP295 CEP350 CEP55 CEP63 CEP72 CEP76 CEP83 CEP89 CERK CERS5 CETN2 CETN4P CFAP119 CFAP206 CFAP20DC CFAP210 CFAP251 CFAP263 CFAP276 CFAP298 CFAP36 CFAP410 CFAP43 CFAP57 CFAP61
CFAP69 CFAP92 CFL1P1 CGN CHAC1 CHAC2 CHAMP1 CHCHD2 CHCHD4 CHCHD6 CHD6 CHD7 CHD8 CHD9 CHEK1 CHEK2 CHFR CHIC1 CHKB CHKB-CPT1B CHLSN CHM CHMP1A CHMP2B CHMP3
CHMP4A CHMP6 CHST14 CHST2 CHST7 CHSY1 CHTF18 CIAO1 CIAO3 CIAPIN1 CIART CIB2 CIDEB CIITA CIMAP3 CIT CITED4 CKAP5 CLASP1 CLASRP CLCC1 CLDN12 CLEC2B CLIP4 CLK2
CLN5 CLN6 CLOCK CLP1 CLPB CLPTM1L CLPX CLSPN CLSTN1 CLTC CLUH CMAHP CMC4 CMPK1 CMPK2 CMSS1 CMTM7 CMTR1 CNKSR2 CNNM2 CNNM4 CNOT10 CNOT12 CNOT2 CNOT4
CNOT9 CNP CNPY2 CNPY4 CNTROB COG1 COG2 COG3 COG6 COG7 COLGALT1 COMMD1 COMMD4 COMMD5 COMMD9 COPA COPB1 COPB2 COPE COPS2 COPS4 COPS8 COPS9 COPZ1 COQ3
COQ5 COQ7 COQ8B COQ9 CORO2A COX10 COX14 COX18 COX20 COX5A COX7A2 COX7A2L COX8A CPAP CPEB4 CPLANE1 CPLANE2 CPPED1 CPS1 CPSF1 CPSF2 CPSF3 CPSF4 CPSF7 CRACR2A
CRADD CRAT CRCP CREB3 CREB3L2 CRELD1 CRELD2 CRIPT CRK CRY1 CRYL1 CRYZL1 CSE1L CSTF2 CSTPP1 CTDSP1 CTDSPL2 CTH CTNNBL1 CTNS CTSB CTSS CUL1 CUL4A CUL7
CUTC CWC22 CWC25 CXADR CXCL16 CXorf58 CYB561 CYB561A3 CYB5A CYB5B CYB5D1 CYB5R1 CYB5R3 CYBA CYP2J2 CYP2U1 CYP46A1 CYP4V2 CYP51A1 CYSTM1 CYTH2 D2HGDH DACT3 DAGLB DALRD3
DANCR DAP DAP3 DARS2 DAZAP2 DBF4 DBF4B DBT DCAF1 DCAF10 DCAF17 DCAF4 DCAF6 DCAKD DCBLD2 DCP1B DCPH1 DCTN3 DCTN5 DCTN6 DCTPP1 DCUN1D1 DCXR DDHD2 DDIAS
DDX10 DDX11 DDX11L2 DDX12P DDX17 DDX23 DDX27 DDX28 DDX31 DDX46 DDX49 DDX51 DDX52 DDX54 DDX59 DDX60 DDX60L DEDD DEDD2 DEGS1 DEK DELE1 DEMA1 DENND11 DENND1B
DENND1C DENND2C DENND3 DENND6A DEPDC1B DERA DESI1 DET1 DEXI DFFB DGCR6 DGKH DHDDS DHFR DHPS DHRS13 DHRS3 DHRS4 DHRS7B DHTKD1 DHX29 DHX35 DHX40 DHX57 DHX58
DHX8 DHX9 DIPK1A DIS3L2 DKC1 DLD DLEC1 DLEU1 DLG2 DLST DMAC1 DMAC2 DMAC2L DMAP1 DMC1 DMWD DMXL1 DNA2 DNAAF4-CCPG1 DNAAF5 DNAAF8 DNAAF9 DNAH6 DNAI3 DNAI7
DNAJA2 DNAJA3 DNAJB14 DNAJB2 DNAJC10 DNAJC11 DNAJC17 DNAJC18 DNAJC21 DNAJC25 DNAJC25-GNG10 DNAJC27 DNAJC27-AS1 DNAJC28 DNAJC30 DNAJC4 DNAL1 DNAL4 DNASE1L1 DNLZ DNM1L DNM2 DNMBP DNMT1 DNPEP
DNPH1 DNTTIP1 DOCK4 DOCK7 DOCK9 DOLK DONSON DORIP1 DPCD DPEP2 DPF3 DPH1 DPH2 DPH3 DPH6 DPM3 DPP3 DPY19L2 DPY19L2P2 DPY19L3 DPY30 DR1 DRAP1 DRC8 DRG1
DRG2 DSC1 DSN1 DSTN DSTYK DTD1 DTD2 DTL DTNB DTNBP1 DTWD2 DUS1L DUS2 DUS3L DUS4L DUSP10 DUSP12 DUSP19 DUSP3 DUSP5 DVL1 DYNC1LI1 DYNC2I2 DYNC2LI1 DYNLRB1
DYNLRB2 DYRK3 DZANK1 E2F6 EAF1 EAF2 EBNA1BP2 EBP EBPL ECD ECE2 ECH1 ECHDC1 ECI1 ECI2 ECSIT EDC3 EDEM3 EDRF1 EED EEF1AKMT2 EEF1E1 EEF1E1-BLOC1S5 EEF1G EEF2
EEF2KMT EFCAB6 EFCAB7 EFHC1 EFHC2 EFHD1 EFL1 EFNA4 EFNB1 EFTUD2 EGR1 EHHADH EHMT1 EID1 EIF2AK2 EIF2AK3 EIF2B1 EIF2B5 EIF2D EIF2S3 EIF3D EIF3F EIF3G EIF3I EIF4B
EIF4E2 EIF5A2 EIF6 ELAC2 ELAPOR1 ELAPOR2 ELK1 ELK3 ELL2 ELL3 ELMOD2 ELMOD3 ELOA ELOF1 ELOVL1 ELOVL4 ELP4 ELP5 EMB EMBP1 EMC3 EMC6 EMC7 EMC9 EMD
EMG1 EML5 EMSY ENDOD1 ENDOG ENGASE ENOPH1 ENOX2 ENSA ENTPD5 EOGT EP400P1 EPB41L5 EPC2 EPHA4 EPHB6 EPHX2 EPM2A EPN1 EPS15L1 EPS8 EPSTI1 ERAL1 ERAP2 ERBB2
ERCC1 ERCC2 ERCC4 ERCC6 ERCC8 ERG28 ERGIC2 ERGIC3 ERH ERI2 ERI3 ERICH6 ERMAP ERMARD ERMP1 ERN1 ERV3-1 ERVK13-1 ESCO1 ESD ESPL1 ESR2 ESRRA ESS2 ETAA1
ETFA ETFDH ETV7 EVA1C EXD1 EXD2 EXO1 EXO5 EXOC1 EXOC2 EXOC3 EXOC3-AS1 EXOC4 EXOSC10 EXOSC2 EXOSC3 EXOSC4 EXOSC5 EXOSC8 EXOSC9 EXT2 EXTL2 EXTL3 EYA3 EZH1
EZH2 FAABTP FAAP24 FADD FADS2 FAHD1 FAHD2A FAIM FAM114A2 FAM135A FAM149B1 FAM153CP FAM156A FAM161A FAM162A FAM168B FAM174C FAM185A FAM201A FAM204A FAM20B FAM215A FAM219A FAM221B FAM222B
FAM229B FAM234A FAM234B FAM32A FAM3A FAM3C FAM47E FAM50A FAM66B FAM66C FAM76A FAM76B FAM86C1P FAM86C2P FAM86DP FAM86EP FAM91A1 FAN1 FANCA FANCB FANCC FANCF FANCG FANCL FAR1
FARP2 FARS2 FARSB FAS FBF1 FBRSL1 FBXL12 FBXL13 FBXL18 FBXL20 FBXL6 FBXL9P FBXO11 FBXO21 FBXO25 FBXO30 FBXO42 FBXO45 FBXO48 FBXO5 FBXW11 FBXW2 FBXW9 FCHSD1 FCSK
FDPS FDX2 FDXACB1 FDXR FECH FEM1A FEN1 FERMT3 FEZ2 FGD6 FGL2 FGR FH FHIP2B FHIT FHL1 FIGNL1 FIZ1 FKBP11 FKBP14 FKBP8 FKRP FLCN FLJ21408 FLJ30679
FLJ37035 FLJ45079 FLVCR1 FLVCR1-DT FLYWCH2 FMC1 FMO4 FMO5 FN3KRP FNDC11 FNDC3A FNDC3B FNTA FOSL1 FOXK2 FOXO4 FOXRED2 FPGS FPGT FPGT-TNNI3K FRAT2 FRMD8 FRYL FSAF1 FSIP1
FTCDNL1 FTO FTSJ1 FUBP3 FUNDC1 FUZ FXR2 FZR1 GAA GABARAPL1 GABPB2 GADD45GIP1 GALE GALK2 GALNT10 GALNT11 GALNT3 GALNT4 GALNT7 GALT GAN GARRE1 GARS1 GART GAS5
GATAD1 GATC GATD1 GATD3 GBA1LP GBA2 GBE1 GBF1 GBP3 GCA GCFC2 GCH1 GCLC GCSH GDF11 GEM GEMIN4 GEMIN6 GEMIN8 GET1 GET4 GFER GFM1 GFOD2 GFPT1
GFUS GGCT GGCX GGH GHDC GID4 GIN1 GINM1 GINS1 GINS4 GIPR GIT1 GJA3 GJB6 GK GK5 GKAP1 GLB1 GLCE GLE1 GLG1 GLI1 GLI4 GLIPR1 GLIS3
GLMN GLOD4 GLRX3 GLT8D1 GLYR1 GMDS GMFB GMNN GMPPB GMPS GNAI3 GNB1 GNPAT GNPDA2 GNPTAB GNPTG GNRHR2 GNS GOLGA1 GOLGA2 GOLGA4 GOLGA5 GOLGA7B GOLGA8A GOLGA8B
GOLGB1 GOLM2 GOLPH3L GORASP1 GOSR1 GOT2 GPAM GPAT4 GPATCH2 GPATCH3 GPATCH4 GPBP1L1 GPHRA GPHRB GPKOW GPR135 GPR157 GPR160 GPR171 GPR18 GPR55 GPRASP3 GRHPR GRIPAP1 GRN
GRWD1 GSAP GSPT2 GSR GSS GSTCD GSTK1 GSTM1 GSTM4 GSTZ1 GTF2A1 GTF2E1 GTF2F1 GTF2H3 GTF3C1 GTF3C2 GTF3C4 GTF3C6 GTPBP2 GTPBP4 GUCD1 GUK1 GUSBP1 GUSBP4 GUSBP5
GVINP1 GYS1 GZMH GZMM H1-3 H2AC11 H2AC20 H2AZ2 H2BC10 H2BC18 H2BC21 H2BC26 H2BC6 H2BC9 H3C11 H4C11 H4C12 H4C16 H4C3 H4C8 H6PD HACD2 HACD3 HACE1 HACL2
HADH HADHA HADHB HAGH HAPLN3 HAR1B HARBI1 HARS1 HARS2 HASPIN HAT1 HAUS3 HAUS6 HBP1 HCFC2 HCG25 HCG4 HDAC1 HDAC10 HDAC11 HDAC4 HDAC5 HDAC6 HDDC2 HDDC3
HDGFL2 HDHD5-AS1 HEATR5A HEBP1 HECTD2 HECTD4 HELQ HELZ2 HEMK2 HERC5 HEXA HEXA-AS1 HEXIM2 HFE HGS HIC1 HID1 HIGD2B HIKESHI HINT3 HIP1 HIPK3 HIRA HIRIP3 HJURP
HLA-H HLA-L HLTF HMBOX1 HMG20B HMGA1 HMGB2 HMGCL HMGCR HMGN5 HMMR HNRNPA1L2 HNRNPA3 HNRNPDL HNRNPLL HOOK1 HOTAIRM1 HOXB2 HPCAL4 HPF1 HPRT1 HPS1 HPS3 HRH2 HROB
HS1BP3 HS2ST1 HSBP1L1 HSCB HSD17B10 HSD17B12 HSD17B7 HSD17B7P2 HSF1 HSF2 HSP90AA1 HSPA14 HSPA5 HSPA6 HSPE1 HSPE1-MOB4 HSPH1 HTATSF1 HTT HUS1 HYAL3 HYOU1 IARS2 ICA1L ICAM1
ICAM2 ICAM3 ICOS ID1 ID2 IDE IDH3A IDH3B IDH3G IFI44L IFIH1 IFIT1 IFIT2 IFT172 IFT20 IFT22 IFT25 IFT52 IFT57 IFT70B IFT80 IFT88 IGF1R IGHMBP2 IK
IKBKB IKBKE IL18BP IL1RAP IL4I1 ILF3 ILRUN IMMP1L IMMP2L IMPA1 IMPACT IMPDH1 IMPDH2 INAFM1 INCA1 INCENP ING2 ING3 ING4 ING5 INO80 INO80D INO80E INPP5K INSIG1
INTS1 INTS3 INTS4 INTS5 INTS6 INTS7 INTS8 INTS9 IP6K1 IPO13 IQCB1 IQCH IQGAP1 IQUB IRAK1 IRAK1BP1 IRF2 IRF6 IRF8 ISG20L2 ISOC2 ISY1 ISY1-RAB43 ITGB3BP ITPA
ITPR2 ITSN2 IVD JAGN1 JAK2 JAM3 JAZF1-AS1 JKAMP JMJD1C JMJD4 JMJD6 JMJD7 JMJD7-PLA2G4B JOSD2 JPT2 JPX JRK JRKL JUND KANSL2 KARS1 KAT2B KAT7 KATNAL1 KATNB1
KATNBL1 KATNIP KAZALD1 KBTBD3 KBTBD4 KBTBD6 KBTBD8 KCMF1 KCNH8 KCNN4 KCTD11 KCTD13 KCTD18 KCTD2 KCTD20 KCTD21 KCTD9 KDELR2 KDM1B KDM3B KDM4A KDM4C KDM5B KDM5D KDM6A
KDM6B KDSR KHNYN KHSRP KIAA0319L KIAA0513 KIAA0825 KIAA1143 KIAA1328 KIAA1958 KICS2 KIDINS220 KIF13B KIF14 KIF15 KIF1B KIF20A KIF20B KIF24 KIF27 KIF3B KIF3C KIF4A KIF9 KIFAP3
KIR3DX1 KLC1 KLF10 KLF11 KLF7 KLHDC1 KLHDC10 KLHDC3 KLHDC8B KLHL11 KLHL12 KLHL18 KLHL2 KLHL22 KLHL26 KLHL27 KLHL42 KLHL5 KLHL8 KLRF1 KMT2C KMT5A KMT5B KMT5C KNL1
KNOP1 KPNA2 KPNA3 KRABD3 KRABD4 KRAS KRR1 KRT10-AS1 KRTAP16-1 L2HGDH L3HYPDH L3MBTL2 LACTB LAMP1 LAMP3 LAMTOR3 LAMTOR4 LAPTM4B LARP1B LARS1 LARS2 LAYN LCA5 LCMT1 LCOR
LCORL LDAF1 LDAH LDLRAD4 LENG9 LEO1 LETM1 LETMD1 LGALS3BP LGALS8-AS1 LGALS9 LGMN LHFPL1 LHPP LIG1 LIG3 LIN9 LINC00235 LINC00240 LINC00265 LINC00324 LINC00467 LINC00471 LINC00652 LINC01465
LINC01547 LIPA LIPT1 LMAN1 LMBR1 LMBR1L LMBRD1 LMBRD2 LMNB2 LMNTD2 LMTK2 LMTK3 LNPK LNX2 LOC100129361 LOC100130950 LOC100130987 LOC100131564 LOC100132352 LOC100133091 LOC100134868 LOC100268168 LOC100270746 LOC100272217 LOC100287015
LOC100288069 LOC100288842 LOC100289361 LOC100289495 LOC100289561 LOC100499484 LOC100499489 LOC100505549 LOC100505666 LOC100507373 LOC100507501 LOC100507564 LOC100630918 LOC100630923 LOC145783 LOC150776 LOC154761 LOC155060 LOC220729 LOC257396 LOC283335 LOC283922 LOC284798 LOC285074 LOC339803
LOC344967 LOC391322 LOC440028 LOC441242 LOC554206 LOC554223 LOC642852 LOC644656 LOC645513 LOC646903 LOC648987 LOC652276 LOC728024 LOC728323 LOC728392 LOC728613 LOC728730 LOC728752 LOC729506 LOC81691 LONRF1 LPCAT3 LPGAT1 LPIN2 LPP
LPP-AS2 LRATD2 LRFN3 LRIF1 LRIG2 LRP10 LRPAP1 LRR1 LRRC23 LRRC28 LRRC34 LRRC47 LRRC58 LRRC61 LRRC8D LRRCC1 LRRFIP2 LRRIQ3 LRWD1 LSM11 LSR LTB4R LTC4S LTO1 LY96
LYPLA1 LYPLAL1 LYRM2 LYRM4 LYRM9 LYSMD1 LYSMD3 LYSMD4 LZIC LZTFL1 LZTR1 LZTS2 MACF1 MAD2L1BP MADD MAF1 MAFF MAGED1 MAGEF1 MAGI3 MAGOH MAK16 MALSU1 MALT1 MAN1A2
MAN1B1 MAN2B2 MAN2C1 MANBAL MANEA MAP2K6 MAP2K7 MAP3K13 MAP3K4 MAP3K5 MAP3K9 MAP4K1 MAPK6 MAPK9 MAPKAP1 MAPKAPK2 MAPKAPK5-AS1 MAPRE2 MAPRE3 MARCHF6 MARK3 MARS2 MASTL MAT2A MAU2
MAVS MB21D2 MBD3 MBNL3 MBOAT7 MBTD1 MBTPS1 MBTPS2 MCAT MCCC1 MCF2L MCM2 MCM3AP MCM3AP-AS1 MCM5 MCM6 MCMDC2 MCOLN2 MCPH1 MCRS1 MCTS1 MCU MCUR1 MDC1 MDM2
ME2 MEA1 MECR MED11 MED12 MED13 MED14 MED16 MED18 MED19 MED22 MED25 MED27 MED30 MED6 MEF2A MELK MEMO1 MEST METAP1D METTL1 METTL14 METTL17 METTL18 METTL22
METTL25 METTL26 METTL2A METTL2B METTL3 METTL5 METTL6 METTL9 MFAP3 MFN1 MFN2 MGC16275 MGC72080 MGMT MGST3 MIA3 MIB1 MIB2 MICU1 MICU2 MICU3 MIEF2 MIER1 MIF MIGA1
MIGA2 MIMS2 MINDY3 MINPP1 MIPEP MIR1181 MIR1207 MIR1279 MIR153-1 MIR1539 MIR17HG MIR18A MIR19A MIR19B1 MIR20A MIR21 MIR29A MIR3124 MIR3178 MIR3188 MIR3199-2 MIR31HG MIR320A MIR3655 MIR365A
MIR3667HG MIR378D2 MIR3917 MIR3936HG MIR423 MIR425 MIR4426 MIR4449 MIR4453 MIR4453HG MIR4466 MIR4469 MIR4651 MIR4665 MIR4666A MIR4707 MIR4738 MIR4741 MIR4754 MIR4757 MIR4767 MIR4774 MIR4784 MIR564 MIR596
MIR611 MIR638 MIR641 MIR718 MIR92A1 MIRLET7I MIS12 MIS18A MISO1 MKNK1 MKS1 MLC1 MLF1 MLH3 MLKL MLLT10 MLYCD MMAA MMAB MMACHC MMGT1 MMS22L MNAT1 MNMIP1 MOB1B
MOB3A MOB4 MOCS2 MOCS3 MOK MON1A MON1B MON2 MORN2 MORN5 MOSMO MOSPD1 MOSPD2 MOSPD3 MPC1 MPHOSPH10 MPHOSPH8 MPLKIP MPND MPP2 MPPE1 MPV17 MPZL3 MRE11 MRI1
MRM1 MRM2 MRM3 MRNIP MRPL11 MRPL15 MRPL19 MRPL2 MRPL21 MRPL24 MRPL3 MRPL38 MRPL4 MRPL41 MRPL42 MRPL43 MRPL45 MRPL45P2 MRPL46 MRPL47 MRPL52 MRPL54 MRPL55 MRPL58 MRPL9
MRPS10 MRPS11 MRPS12 MRPS15 MRPS18C MRPS2 MRPS24 MRPS25 MRPS27 MRPS28 MRPS31 MRPS35 MRPS7 MRTFA MRTFB MSANTD2 MSANTD3 MSH2 MSL3B MSMO1 MSRA MT1E MT1F MT1X MT2A
MTA3 MTCH2 MTCP1 MTDH MTERF1 MTERF2 MTF1 MTFR1 MTFR2 MTHFD1L MTHFD2 MTHFD2L MTHFS MTHFSD MTIF2 MTMR10 MTMR2 MTMR8 MTMR9 MTOR MTPAP MTR MTRES1 MTREX MTRF1
MTTP MTURN MTX1 MUL1 MUM1 MUTYH MVB12A MVD MVK MX1 MXD1 MXD4 MXRA8 MYCBPAP MYD88 MYEF2 MYH7B MYL6B MYLK-AS1 MYO1D MYO6 MYO9B MYSM1 MZF1 MZT2A
